# PF-05480090

Organism: Homo sapiens
Source: Probes & Drugs

Targets (8):
- ADAM10 (ADAM metallopeptidase domain 10): biochemical pActivity 5.96
- ADAM17 (ADAM metallopeptidase domain 17): biochemical pActivity 8.7
- MMP1 (matrix metallopeptidase 1): biochemical pActivity 5.61
- MMP13 (matrix metallopeptidase 13): biochemical pActivity 7.02
- MMP14 (matrix metallopeptidase 14): biochemical pActivity 6.24
- MMP9 (matrix metallopeptidase 9): biochemical pActivity 6.11
- MMP7 (matrix metallopeptidase 7): biochemical pActivity 6.02
- MMP8 (matrix metallopeptidase 8): biochemical pActivity 7.46
